Organism: Homo sapiens
Source: Harmonizome dataset CTD Gene-Chemical Interactions
Set type: chemical
Association: gene-chemical associations by manual literature curation
Measurement: association by literature curation

Genes (7):
- MAPK14 (mitogen-activated protein kinase 14)
- CCL4 (C-C motif chemokine ligand 4)
- CXCL8 (C-X-C motif chemokine ligand 8)
- ICAM1 (intercellular adhesion molecule 1)
- KCNH2 (potassium voltage-gated channel subfamily H member 2)
- IL6 (interleukin 6)
- IL1A (interleukin 1 alpha)

Set: Benzalkonium Compounds
Link: http://ctdbase.org/detail.go?type=chem&acc=D001548
